# membrane fusion

Organism: Danio rerio
Source: Gene Ontology annotations
Aspect: biological process
Evidence codes: IBA biological aspect of ancestor; IEA electronic annotation; ISS sequence or structural similarity

The membrane organization process that joins two lipid bilayers to form a single membrane.

Genes annotated directly (3):
- dysf (dysferlin, limb girdle muscular dystrophy 2B (autosomal recessive)): involved in, IBA
- hace1 (HECT domain and ankyrin repeat containing E3 ubiquitin protein ligase 1): involved in, ISS; IBA
- myofl (myoferlin like): involved in, IBA

Genes annotated directly: involved in, IEA (14):
bet1l, bnip1a, bnip1b, opa1, stx12, stx12l, stx16, stx18, stx2a, stx2b, stx3a, stx7l, tsnare1, use1

Further genes annotated to more specific terms (31):
- gosr1 (golgi SNAP receptor complex member 1)
- vamp5 (vesicle-associated membrane protein 5)
- stx5al (syntaxin 5A, like)
- snap25a (synaptosome associated protein 25a)
- tmem175 (transmembrane protein 175)
- syt7a (synaptotagmin VIIa)
- rab34b (RAB34, member RAS oncogene family b)
- vamp7 (vesicle associated membrane protein 7)
- pikfyve (phosphoinositide kinase, FYVE finger containing)
- arl8ba (ARF like GTPase 8Ba)
- snap29 (synaptosome associated protein 29)
- bet1 (Bet1 golgi vesicular membrane trafficking protein)
- snap47 (synaptosome associated protein 47)
- bmb (brambleberry)
- si:ch73-234b20.5 (si:ch73-234b20.5)
- vps41 (VPS41 subunit of HOPS complex)
- vti1a (vesicle transport through interaction with t-SNAREs 1A)
- yipf4 (Yip1 domain family, member 4)
- snap25b (synaptosome associated protein 25b)
- snap23.1 (synaptosome associated protein 23.1)
- vcpip1 (valosin containing protein (p97)/p47 complex interacting protein 1)
- tgfbrap1 (transforming growth factor, beta receptor associated protein 1)
- snap23.2 (synaptosome associated protein 23.2)
- sec22ba (SEC22 homolog B, vesicle trafficking protein a)
- yipf5 (Yip1 domain family, member 5)
- stx1a (syntaxin 1A (brain))
- syt11a (synaptotagmin XIa)
- sec22bb (SEC22 homolog B, vesicle trafficking protein b)
- ykt6 (YKT6 v-SNARE homolog (S. cerevisiae))
- stx17 (syntaxin 17)
- syt11b (synaptotagmin XIb)

Identifier: GO:0061025
Synonyms: cellular membrane fusion
Parent terms: is a membrane organization
Child terms with annotated genes: organelle membrane fusion (31)
